Phenotype: abnormal metabolism
Species: Mus musculus
Database: Mouse Genome Informatics, Mammalian Phenotype annotations of single-gene genotypes
Description: any anomaly in the processes that cause many of the chemical changes in living organisms, including anabolism and catabolism; metabolic processes typically transform small molecules, but also include macromolecular processes such as DNA repair and replication, and protein synthesis and degradation
Identifier: MP:0005266
Synonyms: abnormal metabolic process; metabolic abnormalities
Parent terms: is a homeostasis/metabolism phenotype
Child terms with annotated genes: abnormal aerobic fitness (20); abnormal exercise endurance (84); abnormal response/metabolism to endogenous compounds (100); abnormal nucleotide metabolism (24); abnormal ethanol metabolism (4); abnormal enzyme/coenzyme activity (286); abnormal DNA replication (24); abnormal DNA repair (129); abnormal autophagy (106); abnormal basal metabolism (46); abnormal response to radiation (140); abnormal response to exercise (5); abnormal amino acid metabolism (14); abnormal carbohydrate metabolism (72); abnormal lipid metabolism (116); abnormal peptide metabolism (2); abnormal translation (16); abnormal vitamin or vitamin cofactor metabolism (13); abnormal xenobiotic metabolism (2)
Further genes annotated only to more specific terms: 974

Genes whose perturbation gives this phenotype (67):
- Idua (iduronidase, alpha-L): Idua<tm1Efn>/Idua<tm1Efn> PMID:15979918
- Cyp2g1 (cytochrome P450, family 2, subfamily g, polypeptide 1): Cyp2g1<tm1Ding>/Cyp2g1<tm1Ding> PMID:14610229
- Scd1 (stearoyl-Coenzyme A desaturase 1): Scd1<ab>/Scd1<ab>
- Mmachc (methylmalonic aciduria cblC type, with homocystinuria): Mmachc<Gt(AZ0348)Wtsi>/Mmachc<+> PMID:24889031
- Nr1i2 (nuclear receptor subfamily 1, group I, member 2): Nr1i2<tm1.1(NR1I2)Kann>/Nr1i2<tm1.1(NR1I2)Kann> PMID:22467028
- Adh5 (alcohol dehydrogenase 5 (class III), chi polypeptide): Adh5<tm1Stam>/Adh5<tm1Stam> PMID:14980227
- Med1 (mediator complex subunit 1): Med1<tm1Rgr>/Med1<+> PMID:10882104
- Fahd1 (fumarylacetoacetate hydrolase domain containing 1): Fahd1<tm1.1Pjdr>/Fahd1<tm1.1Pjdr> PMID:25575590
- Plin3 (perilipin 3): Plin3<tm1.1Jbki>/Plin3<tm1.1Jbki> PMID:29440067
- Sox17 (SRY (sex determining region Y)-box 17): Sox17<SHIVA>/Sox17<+> PMID:25141153
- Slc13a5 (solute carrier family 13 (sodium-dependent citrate transporter), member 5): Slc13a5<tm1.2Helf>/Slc13a5<tm1.2Helf> PMID:21803289
- Fto (FTO alpha-ketoglutarate dependent dioxygenase): Fto<I367F>/Fto<I367F> PMID:19680540; Fto<I367F>/Fto<+> PMID:19680540
- Mirc13: Mirc13<tm1.1Mtm>/Mirc13<tm1.1Mtm> PMID:29093267
- Iars1 (isoleucyl-tRNA synthetase 1): Iars1<em2Nsas>/Iars1<em2Nsas> PMID:37108118
- Clcn5 (chloride channel, voltage-sensitive 5): Clcn5<tm1Tjj>/Y PMID:12548389
- Ppargc1b (peroxisome proliferative activated receptor, gamma, coactivator 1 beta): Ppargc1b<tm1.1Avp>/Ppargc1b<tm1.1Avp> PMID:17090215
- Mocos (molybdenum cofactor sulfurase): Mocos<em2(IMPC)Ics>/Mocos<em2(IMPC)Ics> PMID:35372998
- Ndufa1 (NADH:ubiquinone oxidoreductase subunit A1): Ndufa1<tm1.1Nay>/Y PMID:28506826
- Lpin1 (lipin 1): Lpin1<fld>/Lpin1<fld> PMID:17130489
- Exosc2 (exosome component 2): Exosc2<em1(IMPC)J>/Exosc2<em1(IMPC)J> PMID:37940010
- Shpk (sedoheptulokinase): Shpk<em1(IMPC)Mbp>/Shpk<em1(IMPC)Mbp> PMID:34823997; Shpk<em1Scher>/Shpk<em1Scher> PMID:34823997
- Hif1a (hypoxia inducible factor 1, alpha subunit): Hif1a<tm1Pec>/Hif1a<tm1Pec> PMID:14659802
- Ephx2 (epoxide hydrolase 2, cytoplasmic): Ephx2<tm1Gonz>/Ephx2<tm1Gonz> PMID:11001943
- Klf15 (Kruppel-like transcription factor 15): Klf15<tm1Jain>/Klf15<tm1Jain> PMID:17403374
- Otc (ornithine transcarbamylase): Otc<spf>/Otc<spf> PMID:1575747; Otc<spf>/Y PMID:1575747
- Pnpla2 (patatin-like phospholipase domain containing 2): Pnpla2<tm1Rze>/Pnpla2<tm1Rze> PMID:21857651
- skc6: skc6/skc6 PMID:12955145
- Dnm1l (dynamin 1-like): Dnm1l<Py>/Dnm1l<+> PMID:20585624
- Pask (PAS domain containing serine/threonine kinase): Pask<tm1Weng>/Pask<tm1Weng> PMID:17878307
- skc12: skc12/skc12 PMID:12955145
- Ghrhr (growth hormone releasing hormone receptor): Ghrhr<lit>/Ghrhr<lit> PMID:12537301
- Abcg5 (ATP binding cassette subfamily G member 5): Abcg5<tm1Plo>/Abcg5<tm1Plo> PMID:14699507
- Vgf (VGF nerve growth factor inducible): Vgf<tm1Srjs>/Vgf<tm1Srjs> PMID:18815270; Vgf<tm1Vlcg>/Vgf<tm1Vlcg> PMID:18815270
- Mchr1 (melanin-concentrating hormone receptor 1): Mchr1<tm1Sqn>/Mchr1<tm1Sqn> PMID:11867747
- Slc35c1 (solute carrier family 35, member C1): Slc35c1<tm1Cknr>/Slc35c1<tm1Cknr> PMID:17276979
- Ghrl (ghrelin): Ghrl<tm1Lex>/Ghrl<tm1Lex> PMID:16203827
- Foxa2 (forkhead box A2): Foxa2<tm1Dnl>/Foxa2<+> PMID:15616563
- Mgam (maltase-glucoamylase): Mgam<tm1Lex>/Mgam<tm1Lex> PMID:17585022
- Gm5134 (predicted gene 5134): Gm5134<tm1a(EUCOMM)Hmgu>/Gm5134<tm1a(EUCOMM)Hmgu>
- Steap4 (STEAP family member 4): Steap4<tm1Dgen>/Steap4<tm1Dgen> PMID:17482547
- Slc25a48 (solute carrier family 25, member 48): Slc25a48<em1(IMPC)J>/Slc25a48<em1(IMPC)J> PMID:39111307
- Htr2c (5-hydroxytryptamine (serotonin) receptor 2C): Htr2c<tm1Knk>/Y PMID:19036977
- Ncor2 (nuclear receptor co-repressor 2): Ncor2<tm1Rev>/Ncor2<tm1Rev> PMID:19066220
- Slc28a1 (solute carrier family 28 (sodium-coupled nucleoside transporter), member 1): Slc28a1<em1Govr>/Slc28a1<em1Govr> PMID:37264059
- Mb (myoglobin): Mb<tm1Wlm>/Mb<tm1Wlm> PMID:11600411
- skc9: skc9/skc9 PMID:12955145
- Bmal1 (basic helix-loop-helix ARNT like 1): Bmal1<tm1Bra>/Bmal1<tm1Bra> PMID:16847346
- Nat2 (N-acetyltransferase 2 (arylamine N-acetyltransferase)): Nat2<tm1Esim>/Nat2<tm1Esim> PMID:17961509
- Cox7a2l (cytochrome c oxidase subunit 7A2 like): Cox7a2l<Gt(OST241316)Lex>/Cox7a2l<Gt(OST241316)Lex> PMID:23857330
- Btbd9 (BTB domain containing 9): Btbd9<Gt(RRE078)Byg>/Btbd9<Gt(RRE078)Byg> PMID:22678064
- Glo1 (glyoxalase 1): Glo1<tm1a(KOMP)Mbp>/Glo1<tm1a(KOMP)Mbp> PMID:28623132
- Pklr (pyruvate kinase liver and red blood cell): Pklr<em1Appsc>/Pklr<em1Appsc> PMID:35988463
- Gpt2 (glutamic pyruvate transaminase (alanine aminotransferase) 2): Gpt2<tm1a(KOMP)Wtsi>/Gpt2<tm1a(KOMP)Wtsi> PMID:27601654
- Mark3 (MAP/microtubule affinity regulating kinase 3): Mark3<tm1Hpw>/Mark3<tm1Hpw> PMID:20733003
- Nudt12 (nudix hydrolase 12): Nudt12<em1Rspi>/Nudt12<em1Rspi> PMID:31875550; Nudt12<em1Rspi>/Nudt12<+> PMID:31875550
- Ethe1 (ethylmalonic encephalopathy 1): Ethe1<tm1.1Zev>/Ethe1<tm1.1Zev> PMID:19136963
- Pxmp2 (peroxisomal membrane protein 2): Pxmp2<tm1Jkh>/Pxmp2<tm1Jkh> PMID:19352492
- Mpo (myeloperoxidase): Mpo<tm1Mae>/Mpo<tm1Mae> PMID:10085024
- skc10: skc10/skc10 PMID:12955145
- Aldh1l2 (aldehyde dehydrogenase 1 family, member L2): Aldh1l2<tm2e(KOMP)Wtsi>/Aldh1l2<tm2e(KOMP)Wtsi> PMID:33168096
- Hip1 (huntingtin interacting protein 1): Hip1<tm5.1(HIP1)Tsr>/Hip1<tm5.1(HIP1)Tsr> PMID:30224518
- Gsta4 (glutathione S-transferase, alpha 4): Gsta4<tm1Pzim>/Gsta4<tm1Pzim> PMID:14761685
- Btg4 (BTG anti-proliferation factor 4): Btg4<em1Hyfn>/Btg4<em1Hyfn> PMID:27065194; Btg4<em1Hyfn>/Btg4<em3Hyfn> PMID:27065194
- Lipe (lipase E, hormone sensitive type): Lipe<tm1Rze>/Lipe<tm1Rze> PMID:11717312
- Cacna1a (calcium channel, voltage-dependent, P/Q type, alpha 1A subunit): Cacna1a<tg-rol>/Cacna1a<tg-rol> PMID:8229069
- Angel2 (angel homolog 2): Angel2<em1Gpt>/Angel2<em1Gpt> PMID:36180430
- Pcsk1 (proprotein convertase subtilisin/kexin type 1): Pcsk1<N222D>/Pcsk1<N222D> PMID:16644867
